mitochondrial translation (GO:0032543)
Caenorhabditis elegans, WormEnrichr library GO Biological Process AutoRIF

Set type: genes linked to the term through PubMed papers that mention both

Genes (108):
- hsf-1 (Heat shock transcription factor hsf-1)
- sqv-8 (Galactosylgalactosylxylosylprotein 3-beta-glucuronosyltransferase sqv-8)
- nduf-2.2 (Complex I-49kD)
- col-19 (Cuticle collagen 19)
- nhr-25 (Nuclear hormone receptor family member nhr-25)
- gcn-2 (Eukaryotic translation initiation factor 2-alpha kinase gcn-2)
- ptr-24 (SSD domain-containing protein)
- ogt-1 (UDP-N-acetylglucosamine--peptide N-acetylglucosaminyltransferase;protein O-GlcNAc transferase)
- K07C5.2 (NADP-dependent oxidoreductase domain-containing protein)
- hlh-13 (Helix-loop-helix protein 13)
- ced-3 (Cell death protein 3 subunit p17)
- dao-5 (Nucleolar protein dao-5)
- mdt-15 (Mediator of RNA polymerase II transcription subunit 15)
- daf-16 (Forkhead box protein O)
- ftn-1 (Ferritin)
- lig-4 (DNA ligase IV)
- sir-2.1 (NAD-dependent protein deacetylase sir-2.1)
- ubc-18 (Ubiquitin-conjugating enzyme E2 ubc-18)
- tald-1 (Transaldolase)
- ykt-6 (synaptobrevin family protein)
- ucr-11 (Cytochrome b-c1 complex subunit 10)
- rme-1 (Dynamin-type G domain-containing protein)
- let-413 (PDZ domain-containing protein;Protein Scribble homolog let-413)
- egl-19 (Voltage-dependent L-type calcium channel subunit alpha)
- hsp-60 (Chaperonin homolog Hsp-60, mitochondrial;Heat shock protein 60)
- dlk-1 (Mitogen-activated protein kinase kinase kinase dlk-1)
- eftu-2 (Tr-type G domain-containing protein)
- daf-18 (Phosphatidylinositol 3,4,5-trisphosphate 3-phosphatase and dual-specificity protein phosphatase daf-18)
- cox-5B (COX5B-domain-containing protein)
- sax-7 (Fibronectin type-III domain-containing protein;Neuroglian)
- gld-1 (Female germline-specific tumor suppressor gld-1)
- aak-2 (5'-AMP-activated protein kinase catalytic subunit alpha-2)
- mecr-1 (Enoyl-)
- gop-3 (SAM50-like protein gop-3)
- ced-9 (Apoptosis regulator ced-9)
- dve-1 (Homeobox protein dve-1)
- sek-3 (mitogen-activated protein kinase kinase)
- hsp-6 (Heat shock protein hsp-6)
- clk-1 (NADPH-dependent 3-demethoxyubiquinone 3-hydroxylase, mitochondrial)
- CYTB (cytochrome b)
- misc-1 (Mitochondrial 2-oxoglutarate/malate carrier protein)
- atf-4 (Transcription factor atf-4 homolog)
- hsp-90 (Heat shock protein 90)
- erm-1 (Moesin/ezrin/radixin homolog 1)
- isp-1 (Cytochrome b-c1 complex subunit Rieske, mitochondrial)
- efk-1 (Eukaryotic elongation factor 2 kinase)
- dnj-27 (DnaJ homolog subfamily C member 10;Thioredoxin domain-containing protein)
- daf-12 (Nuclear hormone receptor HR3;Nuclear hormone receptor family member daf-12)
- hars-1 (Histidine--tRNA ligase)
- wwp-1 (E3 ubiquitin-protein ligase wwp-1)
- oga-1 (protein O-GlcNAcase)
- ulp-4 (Ubiquitin-like protease 4)
- cps-6 (Endonuclease G, mitochondrial)
- pdk-1 (3-phosphoinositide-dependent protein kinase 1)
- prdx-3 (putative peroxiredoxin prdx-3)
- frh-1 (Frataxin, mitochondrial)
- apa-2 (AP-2 complex subunit alpha)
- unc-10 (Rab-3-interacting molecule unc-10)
- nuo-6 (NADH dehydrogenase)
- egl-1 (Programmed cell death activator egl-1)
- cep-1 (Transcription factor cep-1)
- flp-2 (SPREPIRF-amide)
- snb-1 (Synaptobrevin-1)
- pha-4 (Defective pharyngeal development protein 4)
- hmgs-1 (Hydroxymethylglutaryl-CoA synthase)
- fzo-1 (Transmembrane GTPase fzo-1)
- rrf-1 (RNA-directed RNA polymerase)
- spg-7 (AFG3-like protein spg-7)
- grl-21 (Ground-like domain-containing protein)
- ubq-1 (Ubiquitin-related)
- jmjd-3.1 (JmjC domain-containing protein;Lysine-specific demethylase jmjd-3.1)
- acy-3 (adenylate cyclase)
- atad-3 (ATPase family AAA domain-containing protein 3)
- atfs-1 (Stress activated transcription factor atfs-1)
- gas-1 (putative NADH dehydrogenase)
- cyp-33E1 (CYtochrome P450 family)
- rad-8 (Reticulon-4-interacting protein 1, mitochondrial)
- mif-3 (MIF-like protein mif-3)
- mev-1 (Succinate dehydrogenase cytochrome b560 subunit, mitochondrial)
- puf-8 (PUM-HD domain-containing protein)
- hlh-30 (Helix-loop-helix protein 30)
- tat-2 (Phospholipid-transporting ATPase)
- jmjd-1.2 (JmjC domain-containing protein;Lysine-specific demethylase 7 homolog)
- slc-25A37 (Mitoferrin)
- mex-3 (Growth-regulating factor;K Homology domain-containing protein)
- pyr-1 (Glutamine-dependent carbamoyl-phosphate synthase)
- dyn-1 (Dynamin)
- npr-28 (G-protein coupled receptors family 1 profile domain-containing protein)
- xbp-1 (X-box-binding protein 1)
- nuo-3 (NADH dehydrogenase)
- avr-14 (Ig-like domain-containing protein;Neurotransmitter-gated ion-channel ligand-binding domain-containing protein)
- skn-1 (BZIP domain-containing protein;Protein skinhead-1)
- bar-1 (Beta-catenin/armadillo-related protein 1)
- ced-4 (Cell death protein 4)
- nduf-7 (putative NADH dehydrogenase)
- pas-7 (Proteasome subunit alpha type-3)
- kgb-1 (GLH-binding kinase 1)
- flad-1 (FAD synthase;Molybdenum cofactor biosynthesis protein-like region)
- haf-1 (HAlF transporter (PGP related))
- pek-1 (Eukaryotic translation initiation factor 2-alpha kinase pek-1)
- sqrd-1 (FAD/NAD(P)-binding domain-containing protein;Pyr_redox_2 domain-containing protein;Sulfide:quinone oxidoreductase, mitochondrial)
- hmgr-1 (3-hydroxy-3-methylglutaryl coenzyme A reductase)
- sod-5 (Superoxide dismutase)
- slcr-46.3 (Proton-coupled folate transporter)
- hif-1 (Hypoxia-inducible factor 1;PAS domain-containing protein)
- daf-2 (Insulin-like receptor subunit beta;Protein kinase domain-containing protein;receptor protein-tyrosine kinase)
- pmk-3 (Mitogen-activated protein kinase pmk-3;mitogen-activated protein kinase)
- smo-1 (Small ubiquitin-related modifier)
